Organism: Mus musculus
Source: Enrichr library Allen Brain Atlas
Set type: genes expressed above or below the brain average in a brain structure
Resource: http://www.brain-map.org/

Up-regulated or higher (301):
Adam12, Adam7, Adamts13, Adgrf4, Adh4, Agbl3, Ahctf1, Aipl1, Akap7, Alas2, Aldh3a1, Aldob, Ambp, Ankrd17, Arhgef16, Armc2, Arrdc5, Arsi, Asb15, Ascc3, Bnc1, Atg4a, Atm, Atp8b3, Bard1,
Bcl2a1a, Bfsp2, Bivm, Bmp2k, Bpi, Bpifa2, Brdt, Btnl2, C14ORF180, C17ORF89, C1d, C1ORF106, C1ORF52, C1qtnf6, C3ORF67, C5ORF45, C9ORF116, C9ORF171, Ca1, Cacng1, Capsl, Catsper3, Ccdc146, Ccl5, Ccnyl1,
Cdh16, Cdh5, Cdk15, Cdkn2a, Cdkn2b, Ceacam20, Chmp6, Chrna1, Chrna9, Chrne, Ciao2a, Cldn9, Clec1a, Clec4a2, Clec7a, Clnk, Clrn3, Col4a4, Cox15, Crabp1, Cst6, Dcst1, Dcx, Ddx20, Ddx3y,
Dedd, Cr2, Dennd4c, Disp3, Dmac2l, Dmrt1, Dmrta1, Dnajb9, Dnmt3l, Dok3, Dpp4, Dsg1a, Dtna, Duox1, E4f1, Eef1akmt2, Efna4, Endog, Entpd8, Fbrsl1, Fbxl7, Fcer1g, Fcgr2b, Fcrl5, Fech,
Fer1l5, Fgfbp1, Fhit, Figla, Frem2, Fut7, Fzd10, Fzd2, Gabrr1, Gabrr2, Galnt7, Gata5, Gatc, Gdpd4, Gemin6, Gimap8, Gk5, Glb1l3, Golga4, Gp1bb, Gpr141, Gpr19, Grk4, Grk5, Gstm1,
Guf1, Has2, Hoxb4, Hspg2, Htr6, Igsf1, Ikzf4, Il1rl2, Il1rn, Iqck, Itln1, Kank1, Kank3, Kcng2, Kcnh6, Kcnmb2, KIAA0040, Kif16b, KIF4A, Kiss1, Kiss1r, Klhl32, Klkb1, Klrb1, Lbr,
Lcn2, Lgals12, Lipt1, Lmln, LOC101929327, LOC730159, Loxl4, Lrig3, Lrrc19, Lrtm1, LTO1, Lyzl1, Mbd3l1, Mcoln3, Mctp1, Mettl27, Mmp21, Mov10l1, Mrpl41, Msln, Mst1, Mtx2, Myh13, Myocd, Myot,
Nbeal2, Neil2, Neu4, Neurog2, Nfkb2, Nhlh1, Nhlrc3, Nid1, Nlrp9b, Nmur2, Nrtn, Nubpl, Nudt15, Nup205, Nup210l, Obi1, Oip5, Or4k5, Or52b2, Or52i2, OR7C1, OR8H1, Ormdl1, Osgepl1, P2ry14,
Parp16, Pcdh18, Pcdha2, Pcdhga11, Pglyrp3, Pigb, Pld4, Plpp7, Pm20d2, Polr1h, Pot1a, Ppara, Ppp1r35, Ppp3r2, Ppp6c, Prdm1, Prps1l1, Ptpn1, Ptprb, Ptprh, Rapsn, Rgs18, Rnf138, Rorc, Rrm1,
Sars2, Selp, Sema4d, Serpina11, Serpina5, Serpinb13, Sfrp4, Sh3tc2, Slc12a1, Slc13a2, Slc1a7, Slc22a14, Slc22a2, Slc22a4, Slc22a6, Slc22a8, Slc35d1, Slc67a1, Slc7a7, SLCO1A2, Slco4c1, Slf1, Smpx, Sox17, Spaca7,
Spata22, Spata25, Spink8, Srd5a1, Srd5a2, Srpx, TAS2R10, Tbk1, Tbx10, Tbx22, Tceal7, Tctn2, Tdrd6, Tekt3, Tes, Tesk1, Tfpi2, Ticam1, Tm7sf3, Tmem40, Tmem54, Tmprss15, Tnf, Tnfaip2, Traf4,
Trp53, Tshr, Tssk2, TTC30A, Ubd, Ube2e3, Ugt2a1, Upf3b, Upp2, Usp37, Utp15, Uxt, Wdr25, Wdr45, Wnt2, Ydjc, Zfp36l2, Zfp511, Zfp516, Zfp524, Zfp786, Zfyve26, Zkscan14, Zmynd15, Zp2,
Zscan21

Down-regulated or lower (300):
Abhd14b Acta1 Actg2 Adcy6 Adipor2 Afp Aga Aldh1l1 Alx1 Ampd2 Ank1 Anln Araf Arhgap44 Arhgef40 Aspa B3galt5 B3gnt5 Baz2b Bcat1 Bend6 Blmh Bmal2 Bmp15 Bola3
Bphl Brix1 Btd C11ORF88 C14ORF105 C15ORF52 C19ORF40 C7ORF55 C8ORF82 Ca2 Cabp4 Cachd1 Carhsp1 Ccdc127 Ccdc137 Ccnd3 Ccpg1 Ccr7 Cct2 Cd55 Cd99l2 Cdca3 Cdkl3 Cdkn2d Chrm2
Chst3 Clcnka Cldn11 Clic6 Cltb Cndp2 Cox16 Cplx1 Crbn Crebl2 Cryab Csrp1 Cxcr6 Cyp1a2 Cyp26b1 Cys1 Dbf4 Dcun1d1 Ddx41 Ddx46 Dele1 Dgat1 Dhcr7 Diras2 Dnajc12
Dnajc15 Dnajc24 Dtx3l Edn3 Endod1 Ephb1 Esrp2 Exosc4 Fam199x Fam98c Fbn2 Fbxo44 Fcgbp Fem1c Fgfr2 Fgfr3 Flywch2 Fnta Foxd2 Frmd4b Frrs1 Gast Gatm Gfra1 Gltp
Gmpr2 Gng11 Golim4 Gosr1 Gpr37 Hcn2 Hgsnat HIST1H2BI Hook3 Hps3 Hs6st3 Hsd3b2 Hsdl1 Hspb6 Htr4 Iah1 Inpp4b Itgax Itgb4 Itih3 Itprid1 Kctd5 Kif6 Kif9 Kynu
Lama1 Lamtor2 Larp4b Letm2 Lias LOC100130301 LOC100505478 Lrpprc Lynx1 Mab21l1 Magee2 Man2a2 Map2k6 Map3k8 Map4k2 Mapkapk5 Mastl Mcam Mdfi Mettl6 Mex3a Mob2 Mobp Mog Mrgprf
Mrpl39 Mrps10 Mrps35 Mag Mtmr2 Mtrr Naaa Nefh Nek11 Neu2 Nfkbib Nhs Nit2 Nkain1 Nr1h3 Nrsn2 Nsmaf Nup37 Ogdh Olfml2b Omd Oprk1 Orc3 Osbpl6 P2rx4
P2rx5 P4ha3 Pacs2 Padi6 Paqr7 Pard6a Pdcd2 Pde3a Pde9a Pdk3 Pdlim2 Peg3 Phf10 Phgdh Phospho2 Pla2g7 Plk1 Plp1 Pmel Pmvk Pnkd Pnpla2 Pnpla7 Pnpo Pou2af1
Ppp1r14a Mbp Prkca Qdpr Rabepk Rabl2 Rbm8a Rbms3 Rcan3 Reep5 Retreg2 Rgs10 Rgs3 Rhod Rhog Rnf128 Rps20 Rps24 Rtp4 Sars1 Scrt1 Scx Sdr9c7 Sdsl Sema6d
Septin4 Sftpd Sgo1 Siah3 Siglece Sigmar1 Slain1 Slc17a6 Slc25a12 Slc25a33 Slc35e4 Slc38a4 Slc3a1 Slc43a1 Slc45a3 Slc7a13 Slc7a6 Slc9a1 Slc9a7 Slitrk6 Smpdl3b Sncg Snx7 Sord Specc1
St8sia1 Stmn3 Sun2 Syt2 Tbrg4 Tcf19 Tcp11l1 Tgif1 Thbs1 Timp4 Tm2d3 Tmem120a Tmem134 Tmem184c Tmem213 Tmt1b Tnfrsf12a Tnnt3 Top3a Topbp1 Lcp1 Tpd52l1 Trim42 Tspan2 Ttc21a
Ttyh2 Tuba1a Tufm Txnl4a Tyw1 Ubp1 Unc5b UQCRHL Veph1 Vsig8 Wasf3 Wdr62 Wnt1 Wnt10b Wscd1 Xrcc6 Yipf2 Zbtb43 Zc3h8 Zcwpw2 Zdhhc20 Zfp322a Zfp423 Zfp92 ZNF777

Set: Orbital area, medial part, layer 1
